ZNF33B (zinc finger protein 33B)
Homo sapiens, ChEA3 tissue library, all tissues

Content: genes co-expressed with the factor in samples of this tissue

Co-expressed genes (300):
ZNG1B, SLC25A34, MFSD6L, ZNF567, CHST9, LYRM7, RRN3P1, DMRTC1B, ZNF33A, ZDHHC11B, NSUN6, RUFY2, AC009961.5, RPS16P5, RABGAP1L, TCF23, RP11-231C14.6, ZNF573, AC115617.2, RP11-307A17.2, UNC80, SLC35G2, PRORSD1P, TMEM68, SH3YL1,
METTL6, AP006285.1, AP006285.2, RPS2P41, SYT14, ECD, LRIG2, PCMTD1, RP11-23E10.4, C1orf56, LRRC36, TRIM73, TSEN2, GCK, FAUP2, NUGGC, MDM4, RP11-58E21.1, BBIP1, ZNF382, RP11-619A10.1, USHBP1, IDO2, OR7A19P, B3GALNT1P1,
PCDHA9, ZNF891, XKR5, ZNF660, RP11-480I12.9, CFAP221, ZNF682, SDCCAG8, ZNF431, TMEM67, CH17-60O17.11, IGHVII-44-2D, ZNF16, NPAT, FAM161A, ZBTB8B, ZNF674, ZDHHC15, DMAC2L, DRC8, ADGRD2, SCAPER, INSL6, CTC-281F24.3, PNISR,
XRCC2, ELAPOR1, MORN3, RP11-124L9.2, PKD1L2, RP11-15G8.1, RP11-124L9.1, PLCXD3, SRSF6, RNF170, TTC3P1, ZBTB41, GPALPP1, ZKSCAN1, INO80C, CTD-2521M24.4, ZNF713, CEACAM22P, KIFAP3, SCGN, ZNF483, ODF2L, ZNF286B, HCAR1, ABO,
POU5F2, SHE, FAM47E, RPS3P6, PTGES3L, AKAP9, SHPRH, ZNF17, ANKRD10, NPC1L1, ZNF626, TMEM213, NPY, GTF2IRD2, ZNF714, RARRES2P2, CHDH, ZNF658, CHD9, MANSC1, TRAPPC2, ZNF329, RPL21P32, RP11-460G11.2, THAP5,
WDR17, MPV17L, CFAP69, CATIP, AC110926.4, PDE3B, RPL21P135, DCDC1, CATSPER2, RP11-153M7.3, CCDC171, RP11-353H3.1, SCG5, ZNF667, RAD9B, ZNF273, RLN1, UNC79, ADAMTSL3, OPRD1, ZNF91, RIC3, ARID1B, ZNF197, ZNF418,
ZNF140, FSIP2, SCG3, C2orf81, KB-226F1.4, PPIP5K2, AC000367.1, AC156455.2, ZNF814, HTN1, CLUHP3, ADRA1A, TOGARAM2, APOL4, CBR4, RP11-114F3.5, MRLN, ZBED5, CHGB, RPAIN, THUMPD1, PTGR2, SIRT5, ZNF605, FAM221A,
RP1-76C18.1, ZNF514, HOGA1, RP11-217O12.1, MBD5, GABRA3, RP11-288E14.2, PCMTD2, ITGA4, N4BP2L2, TRMT10B, CTD-2290C23.1, QPCT, SUZ12P1, BEX1, ZNF19, TTC3, TSPYL1, GLIPR1L2, PATJ, CRLF3, SPATA6L, ARL17A, RSBN1L, SEC14L6,
SERF1A, C12orf76, SAG, TOB2P1, SFXN2, ZNF785, LHFPL5, HMGN1P10, RAD52, AP002962.1, BANF1P1, NPHP3, CEP126, PIAS2, ZNF708, ZNF791, PIGP, PRDM5, PRSS27, RP4-635E18.9, PTEN, RP11-111M22.2, RP11-492D6.3, JKAMP, CA5B,
SANBR, TUSC3, ATRX, KCNK16, TMEM236, TIRAP, RSRP1, XPNPEP3, USP33, CFAP74, ASB3, RP11-551L14.4, TYW5, C12orf60, CH17-472G23.2, CCDC122, ZNF554, TMC7, ZKSCAN3, HELB, PGM5P2, ASB18, LETM1P2, ZNF665, C1orf167,
ZNF26, ARL17B, AC073551.1, C2orf92, AFG2A, DRC12, SLC27A5, SLC68A1, ZNF280D, RNF2, MAPDA, CD200, MYCBPAP, TRIP11, SCAF8, CRX, PDE6A, DNAH7, TSLIG3C, ZNF761, AKR1B15, RD3, RP5-1000K24.2, SLC30A8, STPG1,
RP11-175B9.2, RP11-455G16.1, GUSBP3, FAM9B, CCDC90B, ZNF662, FAM227A, ZNF99, ANKRD36, RP11-330L19.2, TBCEL, YWHAQP5, LDHAL6CP, ZNF426, EEF1A1P22, CXXC4, ZCCHC18, CNOT7, IPO5P1, IFT81, RP11-646I6.3, PHIP, TLK1, RPL31P7, ARID2
